GO term: DNA strand elongation involved in DNA replication
Species: Canis lupus familiaris
Database: Gene Ontology annotations
Description: The process in which an existing DNA strand is extended by activities including the addition of nucleotides to the 3' end of the strand, complementary to an existing template, as part of DNA replication.
Identifier: GO:0006271
Synonyms: DNA replication elongation
Parent terms: is a DNA strand elongation; part of DNA-templated DNA replication
Child terms with annotated genes: leading strand elongation (4); lagging strand elongation (4); DNA strand elongation involved in cell cycle DNA replication (2)
Aspect: biological process
Evidence codes: IBA biological aspect of ancestor; IEA electronic annotation

Genes annotated directly (6):
- MCM3 (minichromosome maintenance complex component 3): involved in, IBA; IEA
- MCM4 (minichromosome maintenance complex component 4): involved in, IEA
- MCM7 (minichromosome maintenance complex component 7): involved in, IBA; IEA
- POLD2 (DNA polymerase delta 2, accessory subunit): involved in, IEA
- POLD3 (DNA polymerase delta 3, accessory subunit): involved in, IBA; IEA
- RFC3 (replication factor C subunit 3): involved in, IEA

Further genes annotated to more specific terms (9):
A0A8I3S3G2, DNA2, GINS1, LIG1, LIG3, PCNA, POLA1, POLE, POLE3
